Organism: Homo sapiens
Source: Harmonizome dataset COMPARTMENTS Text-mining Protein Localization Evidence Scores
Set type: cellular component
Association: protein-cellular component associations from automated text-mining of biomedical literature
Measurement: association by text-mining

Genes (112):
- MCM7 (minichromosome maintenance complex component 7)
- MCM2 (minichromosome maintenance complex component 2)
- MCM6 (minichromosome maintenance complex component 6)
- MCM3 (minichromosome maintenance complex component 3)
- MCM4 (minichromosome maintenance complex component 4)
- MCM5 (minichromosome maintenance complex component 5)
- MMUT (methylmalonyl-CoA mutase)
- CDC6 (cell division cycle 6)
- CDT1 (chromatin licensing and DNA replication factor 1)
- GMNN (geminin DNA replication inhibitor)
- CDC45 (cell division cycle 45)
- CDC7 (cell division cycle 7)
- MCM10 (minichromosome maintenance 10 replication initiation factor)
- MCMBP (minichromosome maintenance complex binding protein)
- DBF4 (DBF4-CDC7 kinase regulatory subunit)
- MCM9 (minichromosome maintenance 9 homologous recombination repair factor)
- CDK2 (cyclin dependent kinase 2)
- PRIM2 (DNA primase subunit 2)
- KAT7 (lysine acetyltransferase 7)
- PCNA (proliferating cell nuclear antigen)
- TOP2A (DNA topoisomerase II alpha)
- MCM8 (minichromosome maintenance 8 homologous recombination repair factor)
- CASK (calcium/calmodulin dependent serine protein kinase)
- MCM3AP (minichromosome maintenance complex component 3 associated protein)
- GINS4 (GINS complex subunit 4)
- E2F5 (E2F transcription factor 5)
- ZNF143 (zinc finger protein 143)
- CDKN2A (cyclin dependent kinase inhibitor 2A)
- MMS22L (MMS22 like, DNA repair protein)
- PRIM1 (DNA primase subunit 1)
- MKI67 (marker of proliferation Ki-67)
- POLA1 (DNA polymerase alpha 1, catalytic subunit)
- TONSL (tonsoku like, DNA repair protein)
- HTATIP2 (HIV-1 Tat interactive protein 2)
- EVI2B (ecotropic viral integration site 2B)
- TP53 (tumor protein p53)
- CCND1 (cyclin D1)
- POLD3 (DNA polymerase delta 3, accessory subunit)
- POLE2 (DNA polymerase epsilon 2, accessory subunit)
- VSIG4 (V-set and immunoglobulin domain containing 4)
- CDKN1A (cyclin dependent kinase inhibitor 1A)
- CHEK1 (checkpoint kinase 1)
- MYCN (MYCN proto-oncogene, bHLH transcription factor)
- MT1F (metallothionein 1F)
- AKAP8 (A-kinase anchoring protein 8)
- PLK1 (polo like kinase 1)
- CKS1B (CDC28 protein kinase regulatory subunit 1B)
- RFC3 (replication factor C subunit 3)
- RFC5 (replication factor C subunit 5)
- RFC4 (replication factor C subunit 4)
- CINP (cyclin dependent kinase 2 interacting protein)
- DNAH8 (dynein axonemal heavy chain 8)
- RBMY1F (RNA binding motif protein Y-linked family 1 member F)
- CDK4 (cyclin dependent kinase 4)
- ATRIP (ATR interacting protein)
- ATM (ATM serine/threonine kinase)
- PSMD4 (proteasome 26S subunit ubiquitin receptor, non-ATPase 4)
- TIPIN (TIMELESS interacting protein)
- MT1X (metallothionein 1X)
- RFC2 (replication factor C subunit 2)
- RBMY1J (RNA binding motif protein Y-linked family 1 member J)
- SKP2 (S-phase kinase associated protein 2)
- JADE1 (jade family PHD finger 1)
- HNRNPL (heterogeneous nuclear ribonucleoprotein L)
- WDR83 (WD repeat domain 83)
- UBD (ubiquitin like modifier D)
- RAB3GAP1 (RAB3 GTPase activating protein catalytic subunit 1)
- PRSS50 (serine protease 50)
- WDHD1 (WD repeat and HMG-box DNA binding protein 1)
- H3-7 (H3.7 histone (putative))
- H3-3B (H3.3 histone B)
- H3-3A (H3.3 histone A)
- MRGBP (MRG domain binding protein)
- CELSR2 (cadherin EGF LAG seven-pass G-type receptor 2)
- TOP3A (DNA topoisomerase III alpha)
- CDK1 (cyclin dependent kinase 1)
- TAGLN2 (transgelin 2)
- NCOA4 (nuclear receptor coactivator 4)
- RAD51 (RAD51 recombinase)
- RFC1 (replication factor C subunit 1)
- ATR (ATR checkpoint kinase)
- KLF15 (KLF transcription factor 15)
- CCNB2 (cyclin B2)
- TIMELESS (timeless circadian regulator)
- SERPINF1 (serpin family F member 1)
- CCNB1 (cyclin B1)
- SETD1B (SET domain containing 1B, histone lysine methyltransferase)
- DDAH2 (DDAH family member 2, ADMA-independent)
- THOC1 (THO complex subunit 1)
- BTF3 (basic transcription factor 3)
- RBM3 (RNA binding motif protein 3)
- CAPRIN1 (cell cycle associated protein 1)
- IRS4 (insulin receptor substrate 4)
- RB1 (RB transcriptional corepressor 1)
- SNF8 (SNF8 subunit of ESCRT-II)
- CD3E (CD3 epsilon subunit of T-cell receptor complex)
- TIMM13 (translocase of inner mitochondrial membrane 13)
- PLK2 (polo like kinase 2)
- S100A13 (S100 calcium binding protein A13)
- UBE2C (ubiquitin conjugating enzyme E2 C)
- CDKN1C (cyclin dependent kinase inhibitor 1C)
- DDX24 (DEAD-box helicase 24)
- MYB (MYB proto-oncogene, transcription factor)
- HMGB2 (high mobility group box 2)
- MSH5 (mutS homolog 5)
- CDC25A (cell division cycle 25A)
- CCNE2 (cyclin E2)
- KLK3 (kallikrein related peptidase 3)
- ADGRE5 (adhesion G protein-coupled receptor E5)
- ATAD5 (ATPase family AAA domain containing 5)
- DCX (doublecortin)
- AURKA (aurora kinase A)

Gene list: mcm complex
A hexameric protein complex required for the initiation and regulation of DNA replication. (Gene Ontology, GO_0042555)
